Organism: Homo sapiens
Source: CellMarker 2.0
Tissue: Testis
Condition: normal

Marker genes (11):
- ADGRA3 (adhesion G protein-coupled receptor A3): reported as GPR125; experiment (PMID 31742474)
- CD9 (CD9 molecule): experiment (PMID 31742474)
- DDX4 (DEAD-box helicase 4): experiment (PMID 31742474)
- DMRT: experiment (PMID 31742474)
- EPCAM (epithelial cell adhesion molecule): experiment (PMID 31742474)
- GFRA1 (GDNF family receptor alpha 1): experiment (PMID 31742474)
- KIT (KIT proto-oncogene, receptor tyrosine kinase): experiment (PMID 31742474)
- LIN28A (lin-28 RNA binding posttranscriptional regulator A): reported as LIN28; experiment (PMID 31742474)
- NANOG (Nanog homeobox): experiment (PMID 31742474)
- UCHL1 (ubiquitin C-terminal hydrolase L1): experiment (PMID 31742474)
- UTF1 (undifferentiated embryonic cell transcription factor 1): experiment (PMID 31742474)

Cell type: Spermatogenic cell, Testis
Papers: Transcriptome Analysis to Identify Human Spermatogonial Cells from Sertoli Cell-Only Testes. The Journal of urology 2019 (PMID 31742474)
